Disease: THAUVIN-ROBINET-FAIVRE SYNDROME
Species: Rattus norvegicus
Database: Rat Genome Database disease ontology annotations
Description: An autosomal recessive disorder characterized by generalized overgrowth, mainly of height, and mildly delayed psychomotor development with mild or severe learning difficulties. (OMIM)
Identifier: DOID:9007012
Synonyms: tall stature-intellectual disability-renal anomalies syndrome; TROFAS
Parent terms: is a intellectual disability; is a syndrome; is a Macrocephaly; is a Gigantism; is a Growth Disorders; is a Psychomotor Disorders
Evidence codes: ISO sequence orthology

Genes annotated directly (1):
- Fibp (FGF1 intracellular binding protein): ISO from OMIM; ISO from ClinVar PMID:25741868
